Organism: Candida dubliniensis CD36
Source: Gene Ontology annotations
Aspect: biological process
Evidence codes: IEA electronic annotation

Genes annotated directly: acts upstream of or within, IEA (4):
CD36_28330, CD36_40790, CD36_82830, POP4

GO term: tRNA 5'-leader removal
Generation of the mature 5'-end of the tRNA, usually via an endonucleolytic cleavage by RNase P.
Identifier: GO:0001682
Synonyms: tRNA 5' leader removal
Parent terms: is a tRNA 5'-end processing
